cellular detoxification
Escherichia coli K-12, Gene Ontology annotations

Any process carried out at the cellular level that reduces or removes the toxicity of a toxic substance. These may include transport of the toxic substance away from sensitive areas and to compartments or complexes whose purpose is sequestration of the toxic substance.

Identifier: GO:1990748
Parent terms: is a cellular process; is a detoxification; part of cellular response to toxic substance
Child terms with annotated genes: cellular detoxification of nitrogen compound (1); cellular oxidant detoxification (21); toxic metabolite repair (1); cellular detoxification of aldehyde (16); cellular detoxification of fluoride (1)
Aspect: biological process
Evidence codes: TAS traceable author statement

Genes annotated directly (1):
- gabD (succinate-semialdehyde dehydrogenase (NADP(+)) GabD): involved in, TAS PMID:20174634

Further genes annotated to more specific terms (40):
- adeD (adenine deaminase)
- ahpC (alkyl hydroperoxide reductase, AhpC component)
- ahpF (alkyl hydroperoxide reductase, AhpF component)
- bcp (thiol peroxidase)
- btuE (thioredoxin/glutathione peroxidase BtuE)
- ccmC (cytochrome c maturation protein C)
- ccp (cytochrome c peroxidase)
- crcB (F(-) channel)
- cybB (superoxide oxidase)
- dkgA (methylglyoxal reductase DkgA)
- dkgB (methylglyoxal reductase DkgB)
- efeB (heme-containing peroxidase/deferrochelatase)
- frmA (S-(hydroxymethyl)glutathione dehydrogenase)
- frmB (S-formylglutathione hydrolase FrmB)
- gldA (L-1,2-propanediol dehydrogenase/glycerol dehydrogenase)
- gloA (lactoylglutathione lyase)
- gloB (hydroxyacylglutathione hydrolase GloB)
- gor (glutathione reductase (NADPH))
- gpr (L-glyceraldehyde 3-phosphate reductase)
- hchA (protein/nucleic acid deglycase 1)
- hcp (protein S-nitrosylase)
- hmp (nitric oxide dioxygenase)
- katE (catalase HPII)
- katG (catalase/hydroperoxidase HPI)
- mtn (5'-methylthioadenosine/S-adenosylhomocysteine nucleosidase)
- osmC (osmotically inducible peroxiredoxin OsmC)
- paoA (aldehyde dehydrogenase, Fe-S subunit)
- paoB (aldehyde dehydrogenase, FAD-binding Fe-S subunit)
- paoC (aldehyde dehydrogenase, molybdenum cofactor-binding subunit)
- sad (succinate semialdehyde dehydrogenase (NAD(P)(+)) Sad)
- sodA (superoxide dismutase (Mn))
- sodB (superoxide dismutase (Fe))
- sodC (superoxide dismutase (Cu-Zn))
- tpx (lipid hydroperoxide peroxidase)
- trxB (thioredoxin reductase)
- yajL (protein/nucleic acid deglycase 3)
- yeaE (methylglyoxal reductase YeaE)
- yeiG (S-formylglutathione hydrolase/S-lactoylglutathione hydrolase)
- yfeX (porphyrinogen peroxidase)
- yhbO (protein/nucleic acid deglycase 2)
